interstitial matrix
Danio rerio, Gene Ontology annotations

A type of extracellular matrix found in interstitial connective tissue, characterized by the presence of fibronectins, proteoglycans, and types I, III, V, VI, VII and XII collagens.

Identifier: GO:0005614
Parent terms: is a extracellular matrix
Child terms with annotated genes: gel phase of interstitial matrix (7); solid phase of interstitial matrix (16)
Aspect: cellular component
Evidence codes: IBA biological aspect of ancestor; IEA electronic annotation; IMP mutant phenotype

Genes annotated directly (2):
- col14a1a (collagen, type XIV, alpha 1a): is active in, IBA
- fn1a (fibronectin 1a): located in, IMP PMID:22937010

Genes annotated directly: located in, IEA (5):
- col19a1 (collagen, type XIX, alpha 1)
- col16a1 (collagen, type XVI, alpha 1)
- col12a1b (collagen, type XII, alpha 1b)
- comp (cartilage oligomeric matrix protein)
- col12a1a (collagen, type XII, alpha 1a)

Further genes annotated to more specific terms (23):
- chadla (chondroadherin like a)
- chadlb (chondroadherin like b)
- col27a1b (collagen, type XXVII, alpha 1b)
- col28a2a (collagen, type XXVIII, alpha 2a)
- col5a2a (collagen, type V, alpha 2a)
- col5a2b (collagen, type V, alpha 2b)
- epyc (epiphycan)
- fbn1 (fibrillin 1)
- fbn2 (fibrillin 2)
- fbn3 (fibrillin 3)
- ltbp3 (latent transforming growth factor beta binding protein 3)
- nid1a (nidogen 1a)
- ognb (osteoglycin, paralog b)
- si:dkey-21p1.3 (si:dkey-21p1.3)
- slc35h1 (solute carrier family 35 member H1)
- spock1 (SPARC (osteonectin), cwcv and kazal like domains proteoglycan 1)
- spock2 (SPARC (osteonectin), cwcv and kazal like domains proteoglycan 2)
- spock3 (SPARC (osteonectin), cwcv and kazal like domains proteoglycan 3)
- thbs1a (thrombospondin 1a)
- thbs1b (thrombospondin 1b)
- thbs2a (thrombospondin 2a)
- thbs2b (thrombospondin 2b)
- thbs3b (thrombospondin 3b)
